Organism: Macaca mulatta
Source: Gene Ontology annotations
Aspect: biological process
Evidence codes: IBA biological aspect of ancestor; IEA electronic annotation

Genes annotated directly (5):
- CARM1 (coactivator associated arginine methyltransferase 1): involved in, IEA
- HLTF (helicase like transcription factor): involved in, IEA
- PARP1 (poly(ADP-ribose) polymerase 1): involved in, IEA
- SLC25A16 (solute carrier family 25 member 16): involved in, IBA
- ZRANB3 (zinc finger RANBP2-type containing 3): involved in, IBA; IEA

GO term: replication fork reversal
Replication fork processing that involves the unwinding of blocked forks to form four-stranded structures resembling Holliday junctions, which are subsequently resolved.
Identifier: GO:0071932
Parent terms: is a replication fork processing
